CORUM Protein Complexes
Organism: Homo sapiens
Source: Harmonizome
Proteins participating in complexes by manual literature curation

## SNARE complex (STX4, VAMP1, VAMP7)
Genes: STX4, VAMP1, VAMP7

## DAXX-AXIN complex
Genes: AXIN1, DAXX

## ITGA3-ITGB1-BSG complex
A protein complex that consists of an alpha3-beta1 integrin complex bound to the cell surface protein basigin. (Gene Ontology, GO_0071080)
Genes: BSG, ITGA3, ITGB1

## Cdh23-Myo1c complex
Genes: CDH23, MYO1C

## Ccd1-Dvl2-Rac complex
Genes: DIXDC1, DVL2, RAC1

## RPA complex
Genes: RPA1, RPA2, RPA3

## Limd1-p62-Traf6-Prkcz complex
Genes: LIMD1, PRKCZ, SQSTM1, TRAF6

## ITGAV-ITGB3-LAMA4 complex
A protein complex that consists of an alphaV-beta3 integrin complex bound to laminin alpha-4. (Gene Ontology, GO_0071131)
Genes: ITGAV, ITGB3, LAMA4

## FARP2-NRP1-PlexinA2 complex
Genes: FARP2, NRP1, PLXNA2

## SNARE complex (STX4, SNAP23, VAMP2)
Genes: SNAP23, STX4, VAMP2

## PKD2-PACS1 complex
Genes: PACS1, PKD2

## Sin3-Hdac1-Sds3 complex
Genes: HDAC1, SIN3B, SUDS3

## CTF8-CTF18-DCC1 subcomplex
Genes: CHTF18, CHTF8, DSCC1

## RIN1-STAM2-HRS complex
Genes: HGS, RIN1, STAM2

## RB1-TFAP2A complex
Genes: RB1, TFAP2A

## SMAD3-SMAD4-FOXO3 complex
Genes: FOXO3, SMAD3, SMAD4

## Nfkb1-Rela complex
Genes: NFKB1, RELA

## ELMO1-DOCK2 complex
Genes: DOCK2, ELMO1

## Grb2-mSos1 complex
A protein complex that contains Grb2 and the guanine nucleotide exchange factor Sos (or an ortholog thereof, such as mSos1), and is involved in linking EGFR activation to the p21-Ras pathway. (Gene Ontology, GO_0070618)
Genes: GRB2, SOS1

## PCI-PSA-SCG2 complex
Genes: KLK3, SCG2, SERPINA5

## Exon junction complex (EIF4A3-MLN51-UPF3B-MAGOH-Y14)
Genes: CASC3, EIF4A3, MAGOH, RBM8A, UPF3B

## Cebpa-Smarca2 complex
Genes: CEBPA, SMARCA2

## TRAF2-cIAP1/BIRC2 complex
Genes: BIRC2, TRAF2

## HSP90-FKBP38-CAM-Ca(2+) complex
Genes: CALM2, FKBP8

## BRCA1-RAD50-MRE11-NBS1 complex
Genes: BRCA1, MRE11, NBN, RAD50

## E2F4-p130 complex
Genes: E2F4, RBL2

## pRB-E2F-1 complex
Genes: E2F1, RB1

## AR-AKT-APPL complex
Genes: AKT1, APPL1, AR

## BRCA1-cABL complex
Genes: ABL1, BRCA1

## Mi2/NuRD-BCL6-MTA3 complex
Genes: BCL6, CHD4, HDAC1, MBD3, MTA3

